# embryonic digestive tract morphogenesis

Organism: Danio rerio
Source: FishEnrichr library Phenotype GeneRIF
Set type: genes linked to the term through PubMed papers that mention both

Genes (14):
- aqp8a.1 (aquaporin 8a, tandem duplicate 1)
- ezh2 (enhancer of zeste 2 polycomb repressive complex 2 subunit)
- fgf8a (fibroblast growth factor 8a)
- foxi1 (forkhead box i1)
- hsd17b4 (hydroxysteroid 17-beta dehydrogenase 4)
- mecp2 (methyl CpG binding protein 2)
- mtch2 (mitochondrial carrier homolog 2)
- pax3b (paired box 3b)
- pitx2 (paired-like homeodomain 2)
- sfrp5 (secreted frizzled-related protein 5)
- tbx1 (T-box transcription factor 1)
- tnfa (tumor necrosis factor a (TNF superfamily, member 2))
- wnt11 (wingless-type MMTV integration site family, member 11)
- wnt4 (wingless-type MMTV integration site family, member 4)
